Sphingosine 1-phosphate receptors (S1PR1)
Homo sapiens, HGNC gene groups

Identifier: HGNC group 206
Parent terms: subgroup of Lipid like receptors

Members (5):
S1PR4, S1PR5, S1PR3, S1PR1, S1PR2
